# neutrophil differentiation

Organism: Mus musculus
Source: Gene Ontology annotations
Aspect: biological process
Evidence codes: IDA direct assay; IMP mutant phenotype; ISO sequence orthology

The process in which a myeloid precursor cell acquires the specialized features of a neutrophil.

Genes annotated directly (11):
- Ap3b1 (adaptor-related protein complex 3, beta 1 subunit): acts upstream of or within, IMP PMID:23748140
- Bap1 (Brca1 associated protein 1): involved in, IMP PMID:22878500
- Csf2 (colony stimulating factor 2 (granulocyte-macrophage)): acts upstream of or within, IDA PMID:19109256
- Dhrs7b (dehydrogenase/reductase 7B): involved in, IMP (occurs in bone marrow) PMID:25565205
- Fam3c (FAM3 metabolism regulating signaling molecule C): acts upstream of or within, IDA PMID:37226685
- Fasn (fatty acid synthase): involved in, IMP (occurs in bone marrow) PMID:25565205
- Fosl2 (fos-like antigen 2): acts upstream of or within, IMP PMID:30181393
- Il17c (interleukin 17C): acts upstream of or within, IDA PMID:12077275
- Jagn1 (jagunal vesicle mediated transporter 1): involved in, ISO
- Lbr (lamin B receptor): involved in, IMP PMID:22140257
- Lef1 (lymphoid enhancer binding factor 1): involved in, ISO

Shown not to apply (1):
- Jagn1 : involved in, IMP PMID:25129145

Identifier: GO:0030223
Synonyms: neutrophil cell differentiation; neutrophil granulocyte differentiation; neutrophil granulocytopoiesis
Parent terms: is a granulocyte differentiation
